MC1R (Homo sapiens): relations recorded in curated interaction databases

MC1R interacts with AHCY (BioGRID) [PMID 22863883]; ANPEP (BioGRID) [PMID 34709727]; ARRB1 (BioGRID) [PMID 28947386]; ARRB2 (BioGRID) [PMID 28947386]; ASIP (HPRD) [PMID 9058374]; CFTR (IntAct/BioGRID) [PMID 26618866]; EZR (BioGRID) [PMID 22863883]; MC4R (HPRD) [PMID 12165561]; MGRN1 (BioGRID) [PMID 19737927, 21862608, 28947386]; MRAP (IntAct/DIP) [PMID 19329486]; MRAP2 (IntAct/DIP) [PMID 19329486]; NF2 (BioGRID) [PMID 26549023]; NFIC (IntAct/BioGRID) [PMID 35140242]; OGFOD1 (BioGRID) [PMID 22863883]; OPN3 (IntAct) [PMID 31097585]; PLEKHA4 (BioGRID) [PMID 31091453]; POMC (BioGRID/HPRD) [PMID 9058374, 10942578]; PSMD2 (IntAct) [PMID 25036637]; PYGL (BioGRID) [PMID 22863883]; RIC8A (BioGRID) [PMID 22863883]; TRNT1 (BioGRID) [PMID 22863883]; UBA1 (BioGRID) [PMID 22863883]; WWP1 (BioGRID) [PMID 31340145].